Organism: Homo sapiens
Source: Enrichr library Rummagene signatures
Set type: gene sets mined from supplementary tables of open-access papers
Resource: https://rummagene.com/

Labelled down (1634):
TIE1 RPL37AP8 HLA-DQB2 TMSB4X HOXB4 PTTG1IP EPAS1 TP53I11 COX6B1 TLR4 CDKN1C RPS4X HOMER3 EFNB2 IFIT3 LOXL2 ZDHHC14 STOM ZNF90 PCDHB4 OCLN RBFA ADRM1 PEX19 TGFBR3
RPS11 ZNHIT2 RPL26 THSD1 RPLP1 OSMR SV2B HLA-DRB1 GSTP1 ZBTB8A CLU HIGD2B RPSA2 GNAT3 DNAJB4 H3-5 KIAA1217 NPHS2 TPT1 ISG15 TXN NDUFB2 PDGFA PXDN MAP4K5
HLA-DRB3 S100A16 CLEC1A TMBIM4 POLR2M SULF2 ZNF410 RHOC SERPINB6 CAPZA2 ANXA3 CADPS2 MIF TOMT SLC25A5 NUP62 ZNF117 EIF3I VPS33B LRTOMT EIF3F FZD6 PCDHGB6 SNRPGP15 RPS19
TMEM170A FSTL4 HSPE1 SERPING1 SULT1C4 ATOX1 TMEM14DP ABCB6 ZNF595 PHLDA1 LCN6 MPV17L PXN EXOSC3 MRPS28 AKT1S1 LY6K RBMS2 SNCB ARHGEF15 PRH2 TJP1 INO80C HOXA7 ZNF716
MRPL38 LRATD2 HINT1 BCAP29 PFN1 ZNF436 PDGFB RPS27 ARPC1A YES1 TARDBP TJP2 TAL2 OSBPL10 PLCB4 DNAJC8 HMCN2 CAV1 KLF9 LHX2 REPIN1 EMCN PCTP LY75 ATP5MC1
NUPR2 DCTN3 PROX1 EDNRB COA3 RPL3 POLR2F FGD5 LY6E ERF AFAP1L1 LY6H WNT2B SGK1 C2CD4B KLHL14 CTDNEP1 GATA2 CFAP298 TPTEP2-CSNK1E DHRS7 ANG NPDC1 STAU2 FNBP1L
IER3IP1 MZT2A CRP RDH5 PCMTD2 TTC28 SHC2 RPLP0P6 DAD1 TUBB HOXD10 NDUFA3 MEIS2 NFIA PARD3 NAA80 CAVIN1 OARD1 U2AF1L4 GUK1 CLDND2 TAL1 SLC35A3 WDR83OS MCF2L
RPL35A GFOD1 MAST4 RPS15 EIF1 TCAF2C TMEM100 TFF3 RAB13 SMIM7 CGRRF1 RFX3 UACA SLC25A52 TMEM42 BTNL9 ATP5F1D RWDD3 RPL7A NT5E POMP FSCN1 TBC1D9 IFIT1 MFNG
VEGFC HLA-DQA2 CFL1 RPS16 CCT7 TOMM5 ENG RPL23A ARHGEF12 PCBD1 MARCKSL1 LYNX1-SLURP2 ZFP91 ARAP3 PSG6 CCDC68 FMC1 NDUFA9 GPR146 CLN5 COX5A BLOC1S1 RPL13A EIF6 ADGRL4
PCSK6 YIPF3 A4GALT SPACA5 GRAP CST6 GNG5 SMIM26 MRPL34 COX16 TRAPPC1 FGF6 RPL27 MAFF SNU13 SYNE2 CLDN11 TNFRSF10A ZFPM2 SF3B6 PRDX5 PON2 UQCRFS1P1 TCIM NUTM2B
RPL34 RPL36AL PPP1R2 RGS7BP SOCS3 CD300LG CHMP2A COPS5 RPL28 HOXB6 S100A6 BCKDHA PTRHD1 MYL12A MATN2 SPARC PAM KL C1QTNF3 ATP5F1E SSNA1 EID3 SNRPF EFNB1 IHH
CTSD NUTM2F CIAO2B SH3BP5 PRSS48 RPL18 ACVRL1 QKI MT1X NECTIN3 MRPL52 ZNF136 PDLIM2 ELOC DUSP6 EXOC6 IL2RG UQCRQ IFI27 NME1 WWTR1 CDH5 CD9 ID3 ARHGAP12
SASH1 RTP4 NGRN COX4I1 IDO1 DOC2B EIF1B DACH1 CFI LAP3 SLC6A4 TNFRSF10D DLGAP2 CCDC71 ZNF585A BAG3 SCG3 CHRM3 FJX1 FAU PALM2AKAP2 TLR3 CD200 LRCH1 HP
MT2A NR4A1 CRIP2 NXN GRPEL2 NPFFR2 RGCC AMOTL1 TNS2 BRK1 IGF1R CHKB FBXL7 LIFR RPS6 PRSS23 NDUFA12 JAM3 STC2 MRPL12 NEURL1B SEMA3A ZMAT2 MRPL54 GRAPL
LRCOL1 RPS24 PCDH1 EPB41L4A CNKSR3 EGFL8 DNPEP FAM219A IGFBP4 DOCK6 ACTG1 KDR PIK3C2A OVCA2 EXOC8 DCTPP1 CALCRL SMAD9 PSG8 ADSL DKK2 CHCHD5 S100A11 DNM3 DIPK2B
MRPS17 RPL10A FHL1 BBS5 CCDC85A SDHD TLE1 AKR1C2 ZNF551 TATDN2 SRP14 SLC26A4 TAMALIN NDUFB1 SMARCE1 CTTNBP2NL ERCC5 DEPDC5 ZHX1 CSGALNACT1 PMF1-BGLAP PMF1 SNRPD2 LEPROT REXO2
GDF7 FOXC2 PEA15 PEDS1-UBE2V1 RPL37 GAPDH CD151 AFDN PGM5 RAB11FIP5 SULT1C3 ITGB3 KALRN EIF5A CNPY2 SCN3A IL18BP RPL14 AKR1C1 TSPAN12 COA8 COX14 RPL9 RPS5 PDE1C
SH3BGRL3 ADAM23 COX5B SERPINB9 TMEM91 RFK CYTL1 RACK1 INSYN2A TRIQK PPAN-P2RY11 BSCL2 LDB2 TMA7B FMC1-LUC7L2 BOLA2 CYBB HOXD9 SELENOM APOL2 RPS29 GCOM1 PTMA LRRC49 CCNY
MAGED2 TBCB PPIC HINT2 DDX39B PSG1 RPL4 ZNF735 CDKL1 RPL36 RANBP2 NDUFA8 RBIS TMOD1 TRMT112 HSPA12B SPATA13 TFPI RPS21 SMIM15 TEAD4 BCAR3 COBLL1 CYB5A CCL23
MZT2B PYURF UBL5 GFOD2 HNRNPA0 IL3RA DOCK1 DAZAP2 CLIC1 NDUFC2 TAF9 BNC1 PAK4 PTPRR MANSC1 CDC42BPA TCAF2 FIP1L1 FABP5P3 RPL23 GABARAP TMTC1 PRB4 OST4 SOX18
JAM2 PCDH12 CLN8 HNRNPUL2 HSPA14 NUTM2D EMP2 PPP3R1 TOMM22 SDHAF1 RBMS3 HRCT1 CAMSAP2 PCDHGA5 TSPAN9 CABP5 FLT3LG CNRIP1 NYAP1 ITPRIPL2 TGM2 MIER2 WFS1 TIMM10 ZNF521
ATP5F1EP2 IFI27L1 TRIL OLFM1 NOS1 RPL29 MICOS13 F2RL3 LHFPL6 RBM27 SH3RF3 GJA4 RPL38 CHMP1B DCTN1 LDOC1 SNTG2 RNF11 DNAJA1 GABARAPL2 TPT1P8 SAMD12 SEMA3D VANGL2 GABRP
RPL18A RPS7 ANO2 SHC1 TSTD1 ERO1A ZNF728 PROCR CCRL2 ULBP3 EFNA4 RNF6 MRTFB OR2A1 KCNIP1 BEX1 CAMTA1 SATB1 SERPINA10 UQCR10 RPS28 CLDN5 RTN1 EFNA3 RHOB
OPTN ZNF708 HHEX TCP11L2 MOB4 NDUFA2 NAXE CD81 SURF1 SCHIP1 STXBP6 DDX19B ABCF2-H2BK1 ZC3H11B PELO TMEM255B SCAND1 PITPNM2 SLC25A51 NOP53 MEA1 EDN1 ZNF23 NCOA3 SLCO4A1
PSG9 ZC3H10 TMEM59 SCN9A ERG ENY2 ABCC8 PRB3 STK32B NOTCH4 DNAJC1 PLSCR4 NDUFB7 ANKHD1-EIF4EBP3 TSNAX NTS LIMD2 PAFAH1B3 RUNX1T1 SH2D3C RNF181 MGAT4C ATP7A TSPEAR CPNE8
RBM12 RPGR ZNF726 ZNF679 ARL2 HYAL2 ITM2A FUT1 TMEM141 IFITM2 GOSR2 SMOC1 ANKHD1 RBP1 RPS15A PTPRK SLC33A1 RGS3 SLC35F6 CYP26B1 BMPR2 PM20D1 USP31 SLC3A2 HMBOX1
PXMP2 NHP2 TMEM14B S100A10 SMAD6 NDUFB3 GPER1 ABLIM1 COMMD6 PRDX2 SPAAR TMEM80 SMDT1 RND1 ZBTB20 ATP6V1F GADD45GIP1 CNOT7 RBMX CRPPA TCF4 RAI14 TMEM14EP PAPSS2 NUTM2A
STMN1 PEDS1 SPTBN1 PLS3 PAGR1 LEPR TBCEL ANGPT2 PSG4 MARS2 PRDX1 COMMD7 GRIP2 SH3D19 NCKAP1 DAND5 PODXL AHR NQO1 FKBP1A VAPA ROM1 BACE2 RASD2 SELP
SH3GLB1 PALM NME2P1 FXYD6 SLC60A1 NDUFC1 KLF10 NDUFB4 KCNN2 PPIA BORCS7 ROMO1 NRN1 NEK3 KANK3 BEND7 KRTCAP2 CES5A KLHL5 SYNE1 TMED7 VAMP2 ATP5MC3 RPLP0 ADRB1
CLTB PRKCE BUD31 TM4SF1 RDX ITGB4 TSPAN18 PTH IFNAR2 COX7B RPS3 CAPNS1 TBX1 ST6GALNAC3 RCN1 CSNK1E STOML2 KLF2 ATP5MG TRIML1 PPP1R2B S100A13 S100A3 CDKN1A TSPAN11
MEIS1 PRH1 ERH NR2F2 RASGRP3 CAVIN2 GALNT18 FLT1 BEX3 LRRC38 TANC1 PDE7B CBX2 SF3B5 DOCK9 OR2A42 PARK7 RPS8 SCN3B HSPB8 BZW1 PPEF1 AJAP1 SNRPG CCDC50
MPZL2 RPS25 VKORC1 ADGRF5 RASAL2 ATP5MJ TPI1 RPL7 SERF2 ITM2B RGMB TOMM7 BTF3 GRB10 RAPGEF2 CSTB RNASEK COPS9 MYZAP ZNF664 TWF2 TMEM184B H2AZ1 PIK3C2B PRKCH
IL6ST SHROOM4 REEP1 EIF3K ZNF841 RAPGEF5 TMEM109 KLF7 TPM3 AP3M2 MEF2C ZBED6 IFT80 ZNF506 RPS26P11 PARVB ATP5PO GIMAP7 SEMA4C FLCN KDM4A TRAM1L1 MAP2 FATE1 HLA-DRB4
PLA1A DIPK1B RAMP3 ACTL10 PSMB6 ETS1 PAQR8 ATXN1L DUSP23 RPL22L1 MAP3K11 ATP5PF RPL30 PDCD6IP NHERF2 COXFA4 ZNF267 SNCAIP GPR83 SKAP2 FDX2 TMEM14C RNF103 GJA1 ALDOC
ITGB1 MFAP3 GIMAP8 SNRPC SH3BGRL2 DHODH ELK3 SEM1 IRF2BPL RPL15 FAM110D DLL4 ADIPOR2 AURKAIP1 HR ESAM NOP2 ARF3 EEF1B2 TLNRD1 UBE2W TMEM204 ARHGAP29 RXRG HPGD
CTNND1 RPS6KA2 VIPR1 FXN YBX3 ARPC4 RXFP1 PTPMT1 PPAN SLC25A10 NDUFA11 RBM7 EHD2 SYPL1 RPL26L1 PROS1 MMRN1 PTK2 PSMD9 NDUFA1 SUGT1 DBNDD2 RASSF9 VCAM1 BCAR1
RHOJ EEF1G CNTNAP3 HOXA5 HBQ1 TPO SLC10A6 NR5A2 MID1 FAM241A TMEM179B POLR2L MARCKS CNTNAP3B SSR4 SCLY RRAS CYYR1 NRROS CEACAM1 PSMB4 HOXD8 RPL22 EXOC4 GATA6
ADM RPL39 GBP1 H2AC18 ATP7B PIGS NCK1 CLIC4 MRPL30 FPGT ELOB AKNAD1 GNG5B CARD10 FXYD6P3 FTSJ1 SULT1E1 RPL12 CST3 BANF1 EGFL7 UBD EMID1 CEACAM6 RPS12
SHANK3 PPP1R2P1 PRSS27 RALA SOX8 NDUFS5 TMEM123 POLD4 FNIP1 ROBO4 RNF144A ILDR2 TMEM258 TBC1D15 RAMACL SLC30A2 PSMB8 PDE2A TXNDC17 BRINP1 ALOX12 ITGA5 DGKE ZNF878 PPDPF
BORCS8 LMO2 MIDEAS CA4 ATP6V0C ADGRL2 TSKU IL7 ERICH4 BTBD3 ARHGAP31 CPE FERMT2 MTLN IFITM3 ZNF585B CX3CL1 PRSS53 TRMT9B C1QBP HOXD3 COX6C RPL37A ECE1 SERINC3
SSTR1 KLF8 NPR3 RRAGA SHE RPL21 PALMD MSRB3 DYNLL1 PRX GRWD1 PSMA2 RALGAPA2 LGALS1 SEC61G HLA-DRB5 BEND5 HYPK ECSCR ATP5MK NMD3 RAPGEF4 TIMP3 ACKR3 MRPS21
SOSTDC1 RBFOX2 IFIT1B ELAPOR2 APOL4 LIN37 ZNF503 MAGI1 DTX1 GALT AKR1C3 RAN BMX SNRPB ULBP2 ARL6IP1 VAMP5 SCARB1 ARF5 HAPLN3 GBP3 IL33R PDLIM1 CAV2 ARL5B
SEPTIN4 MMP16 STAB2 RPL19 HEXA COX7A2P2 PRICKLE2 LAMTOR5 RPP14 RPL17 APOL3 PTPRB SPNS2 NDNF PSG3 FAM53B AFF3 NME2 SPCS3 INMT FAM107A MBOAT2 EPN2 RPL11 PECAM1
LRRC1 IFIT2 RPS18 EML1 ESM1 SELENON PRDX3 PRPSAP1 FEN1 HECW2 PRKD3 HLA-DQA1 ANKRD13B PKHD1L1 APRT BEX2 SYN3 AGGF1 HSPA1A HIGD2A RNASE1 MEF2A CEP112 TMEM50A NEDD8
SORBS1 PCGF2 LYSMD2 CHL1 KCNN3 MYO6 POF1B RWDD1 VTN MRPL51 SEPTIN10 DNAL4 EPHA7 TUSC3 HLA-DQB1 SKP1 CFLAR NAA38 SMLR1 TNFRSF10B LY75-CD302 ZNF580 FZD4 EPB41L2 THSD7A
GABARAPL3 GPM6A SELENOH SEMA3G SLC26A2 PTPRM DTD2 TEK SLC39A3 WARS1 PRB1 REC114 IL15RA PPFIBP1 ZNF486 RAVER2 SNCG CEACAM5 CHCHD2P9 TMX2 HIGD1A NACA FAM171A1 DCTN6 SHISAL1
NUTM2G NDUFB11 JUN EFNA1 SEMA6A CNN3 RPL24 DSP PLCXD3 SRPX MOCS2 SRI NNMT GEMIN7 SNURF COMMD3 ZNF718 SPARCL1 TNFSF10 TAP2 ZNF732 HLA-DMA RBM48 ANXA10 ITGA1
ADGRG6 PSG7 COX7A2 NDUFB8 MRPL33 CNTNAP3C PRB2 ZNF423 ARL4A PALD1 POP7 MPDZ RNF103-CHMP3 LSM3 CATSPERH GJC2 GABARAPL1 LUZP1 SOCS2 CSNK2B STC1 ACKR5 ACE EEF1AKMT4 CALM2
INSL6 RPS19BP1 RHOXF1 CD109 JAG1 PDCL PHF24 CHURC1 HPR RPS2 ITGAV NFIB TUBA1B ORMDL2 HEY1 MRPS24 WBP1 AKR1C4 SOD2 RPLP2 SHISA2 IFITM1 B2M CZIB ITGA9
DAAM1 SOX17 EMC4 MGST2 UROD MRFAP1L1 INKA1 SHROOM2 SERTAD1 NUTF2 CRYBG3 PPIB NME4 HCN3 POLR2K RPS10 REEP3 NPHP3 PSMB3 FKBP11 CAPN11 CBY3 SBDS TAP1 KHDRBS2
MRPL13 RPSA PABIR1 NEDD9 PREX2 THBD CKLF PLEKHO2 SYNPO SUMO2 ABHD14B SPCS1 COX8A LRG1 FKBP1C PLAT TAGLN2 RPS17 SPR PLEKHA1 RAMP2 DISP1 PLEKHG1 RPL8 ZC3H11A
PRKAR1B PTGDS NUTM2E FAXDC2 NDRG4 ACO1 PLVAP SPACA5B CLCC1 CIART IGFBP7 DAB2IP RSAD2 RPS26 VAMP3 BST2 KDELR2 ZC3H12A SLC35G2 COX6A1 IL33 CLCA2 NSMCE3 RPL6 MGST3
PCDHGB7 FRYL FOXF1 SLC5A4 CEACAM7 SDCBP2 SOX7 TINAGL1 TMED7-TICAM2 LAGE3 SMAD1 ARL6 ATP5PD GIMAP1 RPS3A ATXN3 HIF3A H2AC19 ANKRD37 ATP5MF BABAM1 RTN4 CYB561D2 TUT1 PRELID2
PDLIM5 GBP2 EBF3 ZBTB46 EFCC1 AQP1 ULBP1 TUBB3 ZNF764 SELENOW HSPB1 FIS1 LRP10 INPP1 GNB4 AGT SWI5 RPL13 DPM3 DYNLT2B ARHGEF18 RPS14 CLEC14A ICAM2 NR3C2
PSMA1 NEDD4 ALDOA EEF1A1P5 SEC14L1 NME1-NME2 ID1 JUNB TAS2R4 BDKRB2 RPL31 CHMP3 MGAT3 AVIL COX7A1 EEF1A1 TIMM8B CHCHD2 PTPN14 FAM3D BCL6B HAUS3 RPL27A RPP21 CASKIN2
MRPL57 EMG1 THEM6 LAYN MDK PEX12 CD34 NSA2 CSRP2 MDP1 GNG12 SSBP2 KLHL4 ALDH4A1 ATP5MGL PRELID1 THAP11 PDPN PLOD2 JAGN1 TGFBR2 GIMAP6 RAB5C ART4 PRCP
LRRC32 ZNF836 ASRGL1 ZNF280D TMEM256 NOVA2 UQCRFS1 PSME2 TIA1 MMRN2 IL4R FAT4 TMA7 PET100 TOX2 RELN TMEM47 SLC35E1 ZNF655 APOD VPS33A SPTSSA CD209 CHN1 TSPAN15
CD74 TBX3 MYL12B UNC5A UQCRB ARGLU1 THSD4 HDGFL3 RPL36A LIMA1 NAA10 GNG11 AKT3 SKIDA1 TXNL4B SIVA1 H3-3A TXNIP ZBTB10 JCAD VWF NDUFA6 TNFRSF10C EEF1AKMT3 TMSB10
GET4 FABP5 MRPL17 PYCR2 NDUFA13 SLCO2A1 UBA52 CCL21 POLR2I CD99 ASPRV1 BLOC1S3 ENTREP2 GIPC2 TGM5 ARHGAP23 TRIB2 LHX4 LIPT1 NDUFC2-KCTD14 UFC1 MOB2 IFI27L2 PRXL2A PCDH17
COX17 BBLN FBXL14 POLE4 CRB2 HOXA4 BLOC1S6 CYB5R5 GARRE1 FABP4 TCEAL9 GPRC5B STX16 CLEC3B RBP7 CARHSP1 SERINC1 MED26 PLA2G4C PPP1R17 DMAC2 RPS27A CTNNAL1 TFPI2 SLC16A11
PGRMC1 PCDHB3 VAT1 KCTD12 TNFAIP1 GTF2H5 ANAPC11 TSPAN7 MKLN1 MICOS10 F8 SLC5A3 GNA14 ESD ZNF722 PKIG KRT222 LYVE1 NOP10 KLHL3 FAM124A MYL6 AMER2 RPL32 AWAT1
S100A4 VIP POSTN ATF7 KAT6A AJUBA MSN LRRC8C B3GALNT1 ARHGAP19 ESR2 ZEB1 ARHGEF10 RAB11A DCAF11 GPR4 FLNC OMA1 AOC2 PSMB10 CLCF1 STPG2 PSENEN DEPP1 YWHAH
NDUFAF3 KIAA1671 DBI PAPOLA PRDM11 PSMB9 PARD6G EXOC5 AKAP12 PIGBOS1 CD93 NRG3 ELK4 DOK4 BCR MCC VMA22 NMI TNFRSF12A TMEM135 MRPL43 GLO1 KBTBD11 DYNLT5 MYCN
S1PR1 APOL1 MGP EIF5AL1 FOXC1 SUN1 MID2 TMEM115 BOLA2B APP RPS13 ZNF608 DAB2 CAVIN3 TRAPPC2 ST8SIA6 ZNF490 TLL1 MYCT1 ABCF2 SLC48A1 MIEN1 PLIN1 SLC17A6 SYS1
CCL15 PSME1 FLT4 LYNX1 ZSCAN4 OAZ1 SAP18 TMEM205 UQCR11 ACTB PPP3CC PKP4 KCTD3 PSMA6 MRPL40 TEAD2 CD59 RPS23 PEAR1 SYP ZBTB16 COX7C HLA-DRA MRPS33 UBE2J1
SYNJ2BP RAMAC LMOD2 GRM8 PARL PGAP4 ZNF511 PPP2CA MRFAP1

Set: PMC7924267-media-21.xlsx-down 3-Feature
Study: PMC7924267
